Organism: Homo sapiens
Source: LncTarD

Positively regulated targets (1):
- BCL2 (BCL2 apoptosis regulator): Idiopathic scoliosis, ceRNA(miR-15a), cell proliferation(-); PMID 31337422

Regulator (lncRNA or gene): SUV39H1 (SUV39H1 histone lysine methyltransferase)
